MAX (MYC associated transcriptional regulator X)
Homo sapiens, ChEA3 tissue library, breast

Content: genes co-expressed with the factor in samples of this tissue

Co-expressed genes (300):
CXCR2P1, TM6SF1, PTCRA, BIN2, GRAP2, DAPP1, MPIG6B, MPP1, CMTM5, ALOX12, CLEC1B, ACRBP, PF4, ENKUR, RP11-1180F24.1, LY6G6F, P2RX1, GP1BA, P2RY12, PPBPP2, NT5C3A, AL078584.1, SH3BGRL2, PIP4P2, TLK1,
PTP4A2P2, GFI1B, TNFSF4, RP3-370M22.8, NRGN, EFHC2, BEND2, AC007906.1, CFAP161, TREML1, NFE2, GLYATL1P1, HEMGN, RP11-578F21.9, RP11-142C4.5, RRM2P3, TAL1, RGS18, GP6, GATA1, NAT8B, SNAP23, MTRNR2L7, GUCY1B1, RGS10,
MORC1, SLFN14, CCDC175, SPX, LIMS1, SELP, CMTM2, SNCA, LY6G6D, HACD4, XK, ANKRD55, CABP5, OST4, TUBB1, GP9, TRPC2, ARMC3, PPBP, HBQ1, CAVIN2, RAB37, TMEM140, GNG11, TRIM40,
MARCHF2, GLYATL1P2, ASS1P1, PIP4K2A, LSMEM1, RGS6, FAM81B, BANK1, PTGS1, RUFY1, GNG8, XXBAC-BPG32J3.20, NT5M, TBXAS1, AC006116.27, ANKDD1B, SLC9A9, LGALSL, MEIS1, MAP3K7CL, ACCSL, SUCNR1, LYPLAL1, MCEMP1, MLH3,
F13A1, VN1R110P, MFSD2B, WHAMMP2, CCT6A2P, OR2B2, FRMD3, KIF2A, ITGB3, OR2B6, DNM3, CGRRF1, PXT1, GGTA1P, PF4V1, SCGB1C1, RAB33A, GSTA6P, ZMYND12, DDX11L2, CTD-3214H19.16, AQP10, NPPA, CARD16, PPP1R2P1,
KIF28P, ZNF438, PKHD1L1, MPL, TRBV28, SAXO6, DAMA-236L13.19, GP5, CLEC12A, AGBL5, FCER1G, DDX11L9, GNAZ, SMIM5, NCBP2L, CPNE5, TRIM58, ZNF271P, TRBV7-5, DDX11L10, ARHGAP6, AC093616.4, MMRN1, ELOVL7, SCFD2,
PLEK, PLEKHA8P1, PAIP2, ICAM2, C11orf21, MYCT1, TBPL1, MED12L, FTH1P20, CNST, CCT6A3P, RP11-550F7.1, H2AC6, PRUNE1, TSPAN33, PDE6H, SPANXN4, SMOX, LIPC, E2F6P4, RSU1, RP11-798K23.5, NPL, RP11-142C4.4, EGF,
SCGB1C2, FKBP1B, NT5C3AP1, P2RY1, FERMT3, PSTPIP2, NEXN, H1-6, MFNG, CTD-3092A11.1, GCSAML, MFAP3L, RNF212B, PGBD4P1, TRBV5-4, TLR5, CETP, HGD, GMPR, RP5-1055C14.6, LY6G6E, CD226, VSIG2, NCOA4, MAPRE2,
LIMS3, LPAR5, SMPD4P1, NIPSNAP3B, ARL15, GPSM3, BTK, PGRMC1, FTH1P11, DRC7, PADI4, SKAP2, BMP6, RP11-578C11.2, TXNL4B, AC006116.22, LAMP5, B2M, STMP1, BBOF1, THEM5, LOC100421166, ARHGAP18, TZMP1, ERLN,
TP53TG3D, RAB4A, DYNLT5, ZGLP1, RSPH14, TTC33, PARVB, ADGRE1, HTR2A, CRBN, GPR55, RARRES2P4, MFSD1, HEXIM2, CAMTA1, FO538757.2, PRR29, DOK2, CKLF-CMTM1, H3C10, LEPROT, RPL23AP49, CTD-3092A11.3, FAM30B, RP11-632K20.2,
TSPAN2, SNRPN, SNN, H3P16, FAXDC2, FAM30C, DMTN, PRKCB, YPEL5, TRAPPC3L, RARRES2P1, CCL5, PRIMPOL, CDH20, DCLRE1A, RIOK3, FYB1, GAS2, H2BC16P, MTFR1L, PCGF5, CD244, RAP1B, AKAP19, SUSD1,
MMD, ATL1, PLA2G12A, ARL6IP5, IL7, IRAG2, GABARAPL2, RPL37AP1, DAB2, GPR18, VEPH1, CATSPER1, MNDA, AF146191.1, SLC35D3, PRKCQ, SH3BGRL3, OR2W3, TRIM10, STON2, FLI1, SMIM3, RP11-632K20.7, RP11-719K4.7, DDX11L1
